# Zfp74 (zinc finger protein 74)

Organism: Mus musculus
Source: DoRothEA, low-confidence levels D and E
Confidence scale: A (highest, curated) to E (lowest, predicted from motifs or co-expression)

Confidence E, positive mode of regulation (278):
1110004F10Rik, 1110059G10Rik, 2700049A03Rik, 3110009E18Rik, Aasdhppt, Abi2, Abraxas1, Actr6, Afg1l, Aggf1, AK157302, Akap11, Alkbh8, Amz2, Anapc10, Ankrd46, Ap4s1, Ap5m1, Api5, Appbp2, Arb2a, Arl14ep, Arl6, Armc1, Armcx1,
Asb7, Asf1a, Atf7ip, Atg4c, Atg5, Bbof1, Bbs10, Bbs7, Bbx, Bhlhb9, Bicral, Bloc1s5, Blzf1, Bmi1, C87436, Casp8ap2, Ccdc112, Ccdc90b, Ccdc91, Cdadc1, Cdc23, Cdc40, Cenpq, Cep120, Cep20,
Cep63, Cep68, Cep97, Cibar1, Clasp1, Clasp2, Cnot4, Cnot7, Cops2, Cul2, Cul5, Dbt, Dcaf17, Dcp1b, Dema1, Denr, Dipk2a, Dis3l, Dnajc19, Dnajc21, Dnajc24, Dnal1, Dtwd1, Ebag9, Efcab6,
Efcab7, Eid1, Eif2ak2, Elp2, Ercc8, Esd, Exoc5, Extl2, Fam120c, Fam161b, Fam20b, Fam220a, Fam229b, Fam8a1, Fbxo8, Fxr1, Galc, Gcfc2, Gemin2, Get1, Ggps1, Gin1, Gkap1, Gnpda2, Gopc,
Gtpbp10, Gtpbp8, Heatr6, Helq, Hikeshi, Hltf, Hpf1, Htatsf1, Ice1, Ice2, Ift38, Ift46, Ift56, Ift74, Iftap, Isca1, Katnal1, Kidins220, Klhdc10, Klhl20, Klhl7, Krit1, Krr1, Lancl1, Larp7,
Lats1, Lin54, Lix1l, Lrrcc1, Lyrm7, Map9, Mblac2, Med21, Mettl6, Mff, Mga, Mindy3, Mkrn2, Mlh1, Mocs2, Mrpl1, Mrps31, Mterf3, Mtmr9, Mtnap1, Naa30, Napepld, Nectin3, Nedd1, Nek1,
Nfia, Nkap, Nkiras1, Nr3c1, Nsl1, Nucks1, Nudt21, Nxpe3, Orc3, Orc4, Pabpc5, Pcm1, Pcnp, Pcnx4, Pex12, Pfdn4, Pfn2, Phax, Pibf1, Pigp, Pip4k2b, Pip4p2, Pms1, Polk, Ppp3cb,
Prepl, Primpol, Psip1, Pygo1, R3hdm1, Rab11fip2, Rab23, Rad17, Rad51c, Rbbp9, Rbm18, Rchy1, Rfxap, Rhot1, Ric8b, Rnf180, Rngtt, Rpap3, Rpp30, Rprd1a, Rps6kc1, Samtor, Sdhaf3, Sec22c, Slain1,
Slain2, Slc4a1ap, Slf1, Snrpn, Sp4, Spin1, Spryd7, Stxbp4, Styx, Sugt1, Taf3, Taf9b, Tbce, Tcfl5, Terf1, Terf2ip, Tfcp2, Thap1, Tlk1, Tmem106b, Tmem231, Tmem242, Tmem67, Togaram1, Trim23,
Trmt13, Trmt1l, Tsen15, Tshz1, Tspyl4, Tyw3, Ube2q2, Ube2v2, Ubxn2b, Upf2, Uri1, Usf3, Usp51, Utp14a, Utp14b, Vcf1, Virma, Vps50, Vta1, Wdcp, Wdr35, Wdr41, Wdr47, Xpo7, Zfp112,
Zfp146, Zfp180, Zfp260, Zfp28, Zfp280d, Zfp322a, Zfp329, Zfp354c, Zfp382, Zfp39, Zfp426, Zfp512, Zfp566, Zfp583, Zfp780b, Zfp790, Zfp82, Zfp84, Zfp879, Zfp9, Zfp94, Zfy1, Zfy2, Zkscan5, Zmym4,
Zmynd11, Znhit6, Zscan26
